AHNAK2
Homo sapiens, Enrichr library BioPlex 2017

Set type: proteins that physically interact with the named protein or belong to its complex
Resource: http://bioplex.hms.harvard.edu/

Genes (12):
ANXA2, C1QL4, DUSP23, FKBP11, GJB7, GLRX3, JSRP1, LMO2, NCSTN, PCK2, PYCR2, USP14
